# Experimental Pancreatitis

Organism: Rattus norvegicus
Source: Rat Genome Database disease ontology annotations
Evidence codes: IDA direct assay; IEP expression pattern; IMP mutant phenotype; ISO sequence orthology

Inflammation of the pancreas induced experimentally in laboratory animals.

Genes annotated directly (5):
- Elane (elastase, neutrophil expressed): treatment, IMP PMID:18486906
- Fgf21 (fibroblast growth factor 21): ISO PMID:19664632 | treatment, ISO PMID:19664632
- Ikbkg (inhibitor of nuclear factor kappa B kinase regulatory subunit gamma): treatment, IDA PMID:19195057
- Reg3b (regenerating family member 3 beta): IEP PMID:7809015
- Tbxa2r (thromboxane A2 receptor): treatment, IMP PMID:11341608

Further genes annotated to more specific terms (40):
- Icam1 (intercellular adhesion molecule 1)
- Serpinc1 (serpin family C member 1)
- Serpinf1 (serpin family F member 1)
- Tnf (tumor necrosis factor)
- Tnfrsf1b (TNF receptor superfamily member 1B)
- Bcl2l1 (Bcl2-like 1)
- Map1lc3a (microtubule-associated protein 1 light chain 3 alpha)
- Nqo1 (NAD(P)H quinone dehydrogenase 1)
- Il1b (interleukin 1 beta)
- Mdm2 (MDM2 proto-oncogene)
- Becn1 (beclin 1)
- Spink1 (serine peptidase inhibitor, Kazal type 1)
- Smo (smoothened, frizzled class receptor)
- Proc (protein C, inactivator of coagulation factors Va and VIIIa)
- Hmgb1 (high mobility group box 1)
- Il4 (interleukin 4)
- Tgfb1 (transforming growth factor, beta 1)
- Ednra (endothelin receptor type A)
- Il10 (interleukin 10)
- Mir155 (microRNA 155)
- Gli1 (GLI family zinc finger 1)
- Kmo (kynurenine 3-monooxygenase)
- Parp1 (poly (ADP-ribose) polymerase 1)
- Jak1 (Janus kinase 1)
- Cdkn1a (cyclin-dependent kinase inhibitor 1A)
- Ptafr (platelet-activating factor receptor)
- Serping1 (serpin family G member 1)
- Tnfrsf1a (TNF receptor superfamily member 1A)
- Ptch1 (patched 1)
- Hspa5 (heat shock protein family A (Hsp70) member 5)
- Lamp2 (lysosome associated membrane protein 2)
- Procr (protein C receptor)
- Gss (glutathione synthetase)
- Faslg (Fas ligand)
- Vwf (von Willebrand factor)
- Fas (Fas cell surface death receptor)
- Cbs (cystathionine beta synthase)
- Kras (KRAS proto-oncogene, GTPase)
- Reg1a (regenerating family member 1 alpha)
- Atp2a2 (ATPase sarcoplasmic/endoplasmic reticulum Ca2+ transporting 2)

Identifier: DOID:9006263
Parent terms: is a pancreatitis; is a Animal Disease Models
Child terms with annotated genes: Chronic Experimental Pancreatitis (8); Acute Experimental Pancreatitis (34)
